Organism: Schizosaccharomyces pombe
Source: PomBase single-locus phenotype annotations

Genes whose perturbation gives this phenotype (1):
- spn7 (meiotic septin Spn7): spn7delta (deletion, microscopy) PMID:20123972

Phenotype: normal protein localization to prospore septin ring
A cell phenotype in which the localization of a protein to the prospore septin ring is normal (i.e. indistinguishable from wild type).
Identifier: FYPO:0006774
Synonyms: normal protein localisation to prospore septin ring; normal protein localization to forespore septin ring; normal protein localization to septin ring during prospore membrane assembly
Parent terms: is a normal protein localization during meiotic cell cycle
